Organism: Homo sapiens
Source: Enrichr library DSigDB
Set type: genes related to a drug: targets, kinase assay hits, perturbation signatures and literature links
Resource: http://tanlab.ucdenver.edu/DSigDB/DSigDBv1.0/

Genes (11):
- IL5 (interleukin 5)
- NR3C1 (nuclear receptor subfamily 3 group C member 1)
- CD86 (CD86 molecule)
- IL3 (interleukin 3)
- CSF2 (colony stimulating factor 2)
- CD40 (CD40 molecule)
- CD83 (CD83 molecule)
- IL2 (interleukin 2)
- IFNG (interferon gamma)
- AR (androgen receptor)
- IL4 (interleukin 4)

Gene set: BETAMETHASONE VALERATE CTD 00005505
